Organism: Mus musculus
Source: miEAA, miRPathDB GO Biological process mature

microRNAs (2):
- mmu-miR-1948-3p
- mmu-miR-568

microRNA set: positive regulation of astrocyte differentiation
